Transcription factor: EBF1 (EBF transcription factor 1)
Organism: Homo sapiens
Source: TFLink, small- and large-scale evidence (part 2 of 4)

Targets, continued:
LRIG1, ABT1, PRUNE1, TTC16, PLXNB1, IKZF3, NDUFA7, SBDS, ZC3H7B, RAD54L2, MALSU1, MSH4, NPAT, CEP44, PRR33, PDK3, MMS22L, OR5A2, MMP20, CHRNA5, UBE3D, EFTUD2, APOBEC3D, GTF2B, PCBD2,
LRRC8A, WDR19, LHX4, CKB, LRPAP1, SERPINB1, LSR, KCNAB3, CD48, USP5, SLC66A3, RNASE11, HSD17B1, GLRX, DERL3, PGM2, AMHR2, F12, NOTO, MRPS6, PPP1R12B, KLHL22, CORO6, NIFK, SYNC,
FZD8, FMC1, ALOX12B, ERCC2, KMT2B, PRKD2, MYOM3, FAF1, SH3GLB2, FHOD1, INPP5D, PLEKHG2, ABR, NAPSA, ZNF575, SEC24D, ZNF529, CEP135, TRPV2, SPTLC1, STRN3, USF3, P4HA2, TMX3, VAMP8,
PGLS, ANKS1B, TMEM37, THEMIS2, CDC42EP4, PRR11, ZFP91-CNTF, PXK, AEN, SOHLH2, DPH5, CATSPERD, KIF26B, CNOT7, BAZ1A, SDHA, TGFBR3, MCM6, ADAR, CAD, JMJD8, S1PR5, SPTBN1, M6PR, CAAP1,
BMP2K, PFDN4, PPAT, AMACR, HORMAD2, POC1B, H2AC12, PLA2G2D, ZNF219, SHPK, ZP3, GOLGA5, ADRB1, OTUD3, ZFTA, IGLV6-57, RRP1B, ELMO1, TCEAL4, MTHFD2L, CALHM2, RAD51, GEMIN8, MRPS5, CPLX1,
BRSK2, PSAP, POLR2K, LAMC1, MSH3, FBF1, TSPAN4, ZBTB38, POGLUT2, RHPN1, PLEKHA1, PFN1, FKBP8, SLC4A4, FADD, PTPN7, SFTA2, JPH1, KCTD7, LRRC14B, UNC13D, PNPLA2, ASB3, PEX6, RBPJ,
NMT2, STAU1, VAMP7, ING1, CERT1, CEACAM7, HSPA14, BKGD, CATSPERQ, TRAJ13, IMP3, SLC35F6, CENPV, ZNF253, MED18, ACKR1, SOCS3, RAB7B, ZBTB24, ARHGAP26, PWWP2A, H2BC4, CELSR2, WDR89, MISO1,
SAT1, PRRT2, JMJD1C, NPPB, CLSTN1, CLUH, LY75, SEC61A2, IGLV11-55, FAM8A1, CSKMT, NFIC, TCF19, TMEM168, CCT5, SH3BP5L, CFAP99, DRC11L, PYHIN1, TIGD1, PEPD, CPQ, FANCM, YBX1, ABCB8,
SPDL1, LRRC46, PSTPIP1, TTC38, GAB1, IGHD5-12, GDF7, FADS2, TLE6, PDF, SCARF1, LYLDT1, NTN4, ZFHX2, CDS2, GPR176, FDX1, MIEF1, FKBP1A, POMT1, SURF4, TG, IL17RD, PMF1, ANK2,
DCAF5, STARD10, GABRB2, COX6C, ARHGEF38, EXO1, TNPO3, MYT1, CLU, EDDM3B, HAUS4, GFPT1, IL20, RELB, AMDHD1, CDK12, ALG13, TSPYL5, METTL27, DHX29, ZNF230, ZNF239, CYTH4, SGMS1, POLQ,
RUFY3, SAP30BP, PDCD11, C22orf39, OCSTAMP, MRFAP1L1, CA5B, SLC25A6, COPS6, ATP2A3, SGK1, CFAP58, C3orf70, HBZ, ZNF711, IFT172, PEBP4, ASTL, HOMER2, HNRNPA0, MTCH1, MBOAT2, MUC17, FMNL2, MINDY3,
CDKN2AIP, SLC61A1, KHDRBS2, NR2C1, AKAP8, GHITM, TRAJ49, MPP2, SPDYA, STMN1, PRPF4, LRP8, EML5, TM6SF1, HTT, PKD1L2, RAB36, RO60, TRIM69, TAF6L, NRROS, ZNF517, FGGY, CCN5, GPC2,
CDC42EP2, KCNJ10, KLF10, AKAP8L, BPNT2, ZNF365, NTN3, HTR1D, PCDHGB7, RAP1B, SLC1A5, ERC2, ERGIC1, FAR1, EFCAB13, ATP6V0A1, HSF2, PPY, CTRB2, ARFIP2, MPG, SLC12A6, RBP1, CASK, GLA,
PTBP1, PEX1, SLC25A42, RNF38, ALDH3A1, SWSAP1, PRCP, FAM47E, CDC14A, TYK2, SPESP1, CLEC2D, TRAJ7, C1orf35, GON7, FBXO7, AEBP1, ZNF674, PCSK2, ODAPH, STK38L, PALS1, MFNG, POM121L2, GGH,
DUS2, ST3GAL1, RAD18, ABHD13, SLC25A51, INTS3, GSTCD, SAP18, FAM76B, KMT5B, GGA3, HTATSF1, DNAJB4, COX16, TMEM243, ZNF37A, PCBP2, RASIP1, CDHR5, MARCKSL1, RAB28, RBM28, TSKU, CCDC15, RRP1,
DNAJC17, STPG4, LACTB2, CD6, MED27, TLL2, TTC23L, GIGYF1, CELA2A, SBNO2, UGP2, BAK1, TADA1, SYBU, FUT4, PPP2R2D, MOSPD2, KMT2E, CPNE7, TADA3, PLAC1, RANGRF, CYB561D1, ITK, CSPP1,
RFC4, NUBP2, DPY19L3, TNK2, CREBZF, ICE2, FITM2, ODF1, GTF2A2, ONECUT1, LLGL2, COLQ, LEPROTL1, SP9, SRFBP1, COLEC11, ITGB2, CHAMP1, ABCA9, CCDC88C, AQP4, TMEM154, TMEM11, MS4A14, LSM6,
MIMS1, CHD9, ELP3, COA5, BCAR1, PNPLA6, TSNAX, GBA2, SPTLC2, CAMLG, KCNC1, SHC1, LARP1B, KIAA0753, NETO2, CDH17, AAMDC, VNN1, GPM6A, PHF3, PDX1, INTS2, AKTIP, CST6, ALMS1,
COMMD9, LMTK3, TBC1D31, ERAL1, KTN1, P3H2, PEX26, THAP5, SLC25A34, UAP1L1, MAPK8IP1, NDUFV2, TAF4B, EMC8, NETO1, KCNMB1, KPTN, NME1, HIVEP1, ZNF514, TTC39C, ERBB2, TRMT44, UTP6, PITPNM2,
MAPK8IP3, TMX2, KNG1, CHEK1, KANSL3, UBXN2B, SDAD1, CFAP97, FBXO22, ECE1, HSP90AA1, ROCK1, LPGAT1, ACAP2, QNG1, SOD1, CCDC61, KIN, PPFIBP2, KAT5, MAPK7, PRXL2A, MRPL51, JPH4, ARL6IP1,
LBP, ABCC3, HBS1L, DICER1, TLR4, SULT1A2, CPLX2, ZW10, NTN1, ZNF232, USP13, ST8SIA4, TTC12, C1QC, CAMTA1, SLC25A44, E2F8, ITGB5, SAR1A, ZNF174, RGS7BP, R3HCC1, MOS, RGL1, ADNP,
CPNE1, MZT2B, NUP88, MAN1A2, ZZZ3, CLCC1, FRRS1, NACC1, OXSR1, SET, DDAH1, PTPN6, TINCR, SETD7, ZNF701, CHSY1, PAQR7, PPIH, CRYBB1, SCYL1, ACOT13, MC1R, TNFRSF11A, TMEM116, SLC39A9,
EGR1, RGS3, EXOSC8, FASTKD2, CD101, CXCL3, DISC1, KDM1A, MAP2K2, KIAA1191, CSK, CORO2B, UCKL1, ATP13A4, ZNF181, CNOT10, NAPB, DKKL1, TBL1X, CCDC194, UBE2Q2, TENT5A, TRAJ11, EMC2, GMPR2,
METTL17, HNRNPA1, MTRNR2L1, FBXO36, LAMA5, VPS37B, ORC2, SCARB2, MARCHF6, TFF3, TOR4A, COL7A1, INTS13, AP5Z1, CEP85L, GSG1L2, TVP23B, TRBV30, ZSCAN12, BBS1, PIH1D1, SPATA4, RNPEP, ZNF668, EPS15L1,
TUBGCP2, KLHL32, PIWIL4, ABCD3, PRDX2, ST3GAL2, CCDC97, NEDD8-MDP1, ILK, ZMYM5, DCAF16, BMP1, COL19A1, SAA2, ABHD5, SLC7A5, NUP62, SP7, CPLANE1, CCDC110, MEIS2, CSNK1A1, POLR2H, PI4K2A, PRKCSH,
MRPL20, SLC43A2, NANS, MSL2, HCAR3, NECAP1, CCDC77, PPT1, DTX3L, SERPINA1, ELP5, UBE3A, CHRAC1, NEK9, DNA2, DMD, LNX2, SPMIP3, MFAP3, GART, APOA2, DNAJC7, NMNAT3, PRKAB1, TRMT2A,
ZEB2, SDHAF2, MPHOSPH9, RAP1GDS1, RP1, MRPL33, SUFU, CLEC4A, PCYOX1, TXNRD2, MORN5, CAV2, RHEB, RECQL5, AMOT, C1orf74, SRRM2, SESN3, PPP1R3G, SH2D2A, B3GALT4, TSSK3, CEP72, UVSSA, SARS2,
TNFRSF10B, HAND1, MRLN, SAMM50, TPRG1, TMEM144, RNF24, FUS, AK4, MDH2, NOP16, SUPV3L1, CDIPT, IER2, GJA3, OCEL1, CIAO3, AP3M1, GCFC2, CCAR2, MSH6, LY9, HACL2, CITED4, ARHGEF1,
CD2AP, TIPE1, ZNF747, EPC2, CST9, SDHAF4, KRTDAP, EEPD1, DTL, DESI1, DUSP23, SHH, CD37, PIP5K1C, CCDC191, AIFM1, PATZ1, ATP5PO, B4GALT1, OAZ2, EMC7, BASP1, RBM4B, PLPPR3, SNX4,
GUK1, GMPR, CA14, OXA1L, OPA1, DUSP12, OSR2, KCTD5, DGKA, PPP1R9B, PHF5A, USPL1, TNIP1, LZTS1, RBM12B, NFIA, SAFB2, WDR4, ATP5PD, OTUD6B, DCAF15, TOB2, COPB1, GLP2R, HCFC1,
PAXIP1, RHOBTB2, MAPK3, LYSMD3, SF3B3, BAIAP2, GNG10, ERLIN2, SYS1, MRPL36, FLOT1, C19orf25, TRAJ59, SPPL2A, HTR1A, TOR1AIP2, FHAD1, PSME4, ARMC6, CDK6, CEP57L1, ATP6V0E2, TAF3, EEF1A1, FZD7,
DHRS11, KXD1, RWDD2A, MOSPD1, ZBTB7A, LUC7L2, SMARCC2, GRN, RPS29, SLC12A7, PRDM4, FBXO34, DUSP11, FGFRL1, DYNC1LI2, STX10, CDH23, VAV2, CAMK2D, RAD52, RNF130, PDCD1LG2, FASTKD3, LPO, BCL6,
HIBCH, OSBPL9, ARHGEF18, PIGBOS1, EIF3D, SDCBP2, STIMATE, IWS1, MROH2A, IRF2BP1, MED8, LRSAM1, TMEM245, DTWD1, GFOD2, NGDN, LEPR, CPSF4, KIAA0930, GPNMB, SLC16A7, THG1L, CCNF, CA9, SLC14A2,
PBX3, SLC1A7, GNG2, RFC2, HACL1, PCGF2, NR0B2, TBC1D9, CXCR5, PLPP1, MACO1, CCNL2, VBP1, SPAG4, FGF16, KIF3B, SNAPC4, PHF14, PDE4A, TP53BP1, CBLB, POLR1B, CEP97, H2AJ, CARMIL2,
RNF25, MYEF2, PDCD5, SLC35D4, IGKV2-24, DLGAP5, HARS2, DDOST, LINS1, RAB4B, MAN2A2, NPRL3, RFWD3, KIFAP3, MED12L, ELOC, VIRMA, TSEN54, ICE1, VKORC1L1, SYNM, WRNIP1, FAM161A, EBAG9, RPL27A,
ITGA2B, FANCC, LMNB1, PEX11B, HACE1, FAM171B, TPSB2, CRYBG1, CPSF3, NLRC3, INO80B, GTF3A, PITPNM1, SEPTIN7, ZDHHC12, PIK3CD, H2AZ1, RIN3, U2AF2, FIMP1, CHKA, TIMM17A, NDRG2, ZNF526, PRMT7,
TRAJ9, SKA3, PCNX2, CREB1, ZNF737, TRMT61A, RGL2, EVI5, KIF20A, BCAT2, IGSF3, SNX17, CD81, SPOP, TCEAL3, CCDC69, UTP3, RNF149, GALT, LINC02898, FBXO6, VPS11, DOCK10, NR1H2, ATXN2,
MYH6, CPT1B, SLC50A1, RBBP7, EFCAB6, NCKAP5L, CEP83, POLDIP3, C2orf15, VAT1, KIAA0586, TENM4, LRRC45, COMMD7, CYREN, LRRCC1, CITED2, RBM47, XPNPEP2, POLD2, ACAD8, SMNDC1, RAB3IP, NAALAD2, PCLO,
ASPNAT, DPP3, NXPH3, TRBV6-8, RUNX1T1, SAR1B, GSTT4, GLRX3, TELO2, PSME3IP1, CDC73, VNN3P, GAREM2, INHBA, MANF, LY96, RBM17, OGN, PI16, AKR1B15, TUBA4A, FOXK2, ALPL, HYCC2, GK,
PLS3, WASF1, ZNF717, RBM39, TMEM41B, HK1, LRRC71, STPG2, BAG2, TRBJ2-6, NOP10, RPS21, SCN8A, POLE, TTI2, PPP1R15B, IGKV1D-43, PAH, TMEM254, KLHL5, PLEKHF1, TOMM20, IDI1, ABCC10, KCNC4,
E2F6, FYRD1, SLC5A3, SQSTM1, CDK5RAP1, NME6, RELT, ALDOC, MPHOSPH6, TMEM18, NAA50, PLD1, XPNPEP1, CCDC144A, DNAJC5, MYO1D, HEG1, MRPL14, STXBP3, GFY, TMEM182, PTCD1, RPL35, PHOSPHO2, COX7B,
SCN2B, XYLT2, NUDCD2, ZFPM2, MPST, WBP2NL, EXOC8, PDCD7, ZSCAN2, ZC3H12D, ATP1A3, CD276, SLC66A2, SMARCD1, ZMAT2, TMC6, SFTPC, STK38, NLRC5, CIROZ, SETD6, RUNDC1, RUVBL1, PILRA, ACAP3,
PRKCA, MMD2, SLC25A45, KCNG3, PLD2, IFT88, BLOC1S4, AGTPBP1, OS9, ST3GAL6, SRR, PEMT, FBXO47, TRPC3, PLP2, DNM1, NBEAL2, TMEM44, SSBP2, ZDHHC16, BIRC5, NEUROG2, ACP5, AGAP2, UBE2J2,
BCLAF1, PATL1, PGRMC1, MMEL1, DENND5A, CHD5, LLPH, MELTF, LTA4H, QSER1, TSC2, RTP1, NEU1, PIGT, VTI1B, C1QTNF1, CD248, TOLLIP, CACFD1, EME1, SLC31A1, USP45, CCDC25, TNFRSF11B, AGFG1,
TRPM2, SPACA3, ADAMTS10, CORO1A, SUGP1, SERINC4, EML6, FAM78B, GADD45B, CBX2, ZNF444, METTL25, PRSS35, EIF2AK1, HEATR5A, MOSMO, CASP7, SAMD10, OCIAD1, BROX, SMURF1, TRAJ56, HTD2, COP1, WDTC1,
SRA1, NCLN, SLC35B1, FNDC8, AK1, ALG14, UGT8, MIP, ZNF197, ACVR1B, SMCO2, RER1, RMND1, ZCCHC2, ARL14EP, IQCJ-SCHIP1, FRS2, CCR1, MCOLN3, STX7, BHLHA9, PSMB1, ATP8B3, NCS1, DUSP19,
PRMT2IP, HSD17B4, WDR36, ZNF3, ZNHIT2, PSMB4, TRBV14, GTPBP4, ANKH, HSPA8, SLC1A1, DDHD1, UBE2T, RETSAT, CRCP, TMEM147, ADCY7, RPRM, SIAH1, TULP2, GPR137, RPS3A, PPP3CC, PDE4C, GRAP2,
RPRD1A, FAM174A, GID4, MCF2L, ZMYM4, RSBN1, RALGPS1, ETFA, SF3B5, ATOSB, ITPKC, CARMIL3, NUCLEOLIN, CRIPAK, OSBP, NEK10, FLVCR2, NSD1, BFSP1, CNKSR3, TFB1M, DCP1A, MAST1, ADAM15, YTHDF1,
HOOK1, PER1, NUDT1, TFF1, SIRT5, PIDD1, TRAF2, BABAM2, TRIM52, MORN3, ZNF707, RPL13A, TRMT11, NOL3, MYL4, EIF4E3, GPAM, INPP5E, RBIS, ZBTB12, MRPS16, RRN3, FOXRED2, CGN, CAPN5,
FGFR4, DMTF1, AGAP3, PPP3CB, RASA2, MIA2, TK2, ETFDH, SHLD1, CIMAP2, TXNL1, LETM1, CPNE8, TTC21A, ANKRD20A4P, GYS1, LMO3, GCC2, ZBTB7B, FGFR1, ITGA2, SDC4, ARL1, TRAPPC8, KCNQ4,
PSME1, ZNF500, ARHGEF9, CCNI, PIGH, ST3GAL4, SMCR8, NOL8, LZTS2, ZER1, FAM193B, FANCI, MGA, SLC35B2, TTC14, CAVIN3, POLR1F, LOXL4, FSD2, RELL1, PPP1R26, GARNL3, DNAJC16, TMEM97, ARFGAP1,
SRP19, MRPL46, POU2AF1, DXO, ABCD1, ADD2, B4GALT6, SLC25A37, COX15, BICD2, SELENOF, RNFT2, IK, LMO2, RGSL1, DNAJA1, LPCAT4, DNAJB12, TRIM35, SNX13, TTLL6, CCDC146, ABCD4, TMEM127, MRPL58,
YIF1B, HIGD2B, OSM, BTN2A1, ENPP2, PFKFB3, TEX261, BSND, LY6G5C, GYPC, SGPP1, CD40, NHLRC4, FAM91A1, TRAK1, IQCC, DIS3L2, MUL1, LRWD1, NCK1, RBBP5, PTPRK, TNFSF9, FPGS, SLC16A3,
SPEN, DGAT1, SLFN11, CCNC, FOXN3, DNAH7, CPVL, CNOT12, LRRC8D, BTAF1, HLA-DMB, CSNK2A1, PRR3, PPIL4, TSG101, VARS2, PLEKHD1, MCCC2, C4orf46, DRC4, SERF2, PARPBP, SNX12, CSDC2, LGALS3BP,
PRDX5, POFUT4, YTHDC2, DIAPH3, SCAND3, SCLY, LRRC37A3, NDUFS5, PHAX, ARL6IP6, MTNAP1, SDHC, NEU3, DBP, TMEM161A, ANXA2R, MYOCOS, PDE8A, PRNP, AFTPH, SFXN3, NAGA, BET1L, XRN2, CNOT3,
AACS, RSU1, IFIT3, STEEP1, FHL2, PIP5K1B, UBE2E3, FBLN7, GFER, FAM131C, BMI1, FAM234A, FTSJ3, CEP76, MPHOSPH10, KIF27, IMPDH1, PCM1, SLC16A1, PPP1R21, BIN1, HNRNPC, SMIM14, TCTN3, SPATA2,
PIGP, TRADD, PHF11, PHLDB3, HGFAC, APOL3, RNF151, CENPN, TRBJ2-2, GPR19, MLKL, NEUROG3, AHNAK2, SATB2, ABHD17A, LIPH, ARPC4, PPP2R5C, CCDC3, RNF43, MT1M, NHLRC2, RRM2, ASPRV1, FDXR,
HSD17B12, LYRM7, ARMC9, MORC2, KANK2, CCDC183, SMIM15, TTC27, SURF6, COX18, ANKRD17, ABCA2, LRCH1, STARD6, ZFP36, KMO, RSPH3, STRIP1, EBF3, TXLNB, NNT, TIPRL, ZFYVE21, SIRAL2, EP400,
EPHX2, UMAD1, TIAM2, THBS3, NAA38, LUC7L3, GCA, EMILIN1, CIPC, SGCE, FASTKD4, VAMP3, PHC1, CCDC157, BNIP1, CMKLR2, SLC6A16, RHBDD3, GSTM4, NUF2, LRRC75A, UBE2E2, HMCES, NOCT, CSH1,
ATP1B1, RSAD2, CFB, ANG, TNFRSF9, EDC4, UBE2D3, DYNLL1, IER3, CLDND2, RPS25, SLC10A3, SGTA, OR2D2, CUL9, POLR2C, BOD1L1, AKAP9, LFNG, NADK, CALCOCO2, MADCAM1, KLHL26, RRAGC, TRIQK,
TTC5, P2RX4, ZNF17, SIAH2, XYLB, EPB41L2, MSH5, NSMCE1, IGHM, TASP1, ZSWIM7, DLEC1, PLEKHO1, LSS, TNFAIP8, FOXO4, IDH1, OPLAH, RPP38, TXNRD1, GIPC2, TRAJ12, CPM, FYN, METTL15,
ELMO3, CIB2, GTF2A1, ACTA2, GOLT1B, SRSF4, ELOVL1, ZNF410, CECR2, NUDT15, KANSL2, KBTBD8, NCKIPSD, UBE2J1, BIRC2, RBM25, NFS1, MAP1S, AHDC1, ZNHIT6, RIOK2, ADNP2, LTB, SPAST, C8orf33,
CLCF1, WDR3, PPME1, HS3ST6, NT5DC1, PUSL1, NYAP1, TIPIN, BUB1, LRRC36, KDM5B, ASB6, NRG4, EPS8L2, FBXL9P, TK1, ESR2, WTAP, CDK17, CAPN8, HNRNPA2B1, CCDC88B, EPHA2, SNRPB2, SCFD2,
FZR1, LSM10, DNAAF11, NT5DC3, SENP5, FNDC3B, GALNT10, GM2A, PRP4K, SIK2, FHIP2B, CD164, SENP8, RPP14, GNS, TAF13, YPEL2, BEST3, FBL, PDP1, FKBP11, TCAIM, IPO7, UBE2A, SORD,
TM2D2, ATP7B, DNAH10, ADPRH, IQUB, DCUN1D3, NDUFB3, GIT2, DDX39A, CMTM7, TLR3, MIR1915HG, USP14, COG6, ENPP3, VPS51, ZC2HC1A, ZNF324B, GDPGP1, TGFB2, ZNF684, ITGB3, PDGFRL, ZNF483, MYBPH,
HACD1, PEX12, PTPMT1, CDC50A, ZNF670-ZNF695, PGPEP1, SGK3, MAPK13, KIAA1755, SREBF2, ZNF81, MYBBP1A, THUMPD3, MARVELD1, PARP2, XPO6, LDLRAD4, SNRNP25, USH1G, ECPAS, LIX1L, NMRK1, INTS6, NUP155, MPZL3,
CFAP57, LYRM9, RNMT, CNOT4, PAF1, IGFBP5, ANPEP, IGLV1-47, UTS2B, SAXO1, THADA, SCUBE1, TRAJ44, ATP5F1E, GPALPP1, FASTKD5, MAPKAP1, TBC1D10B, CIITA, RBMX2, FKBP3, TEX14, TMEM106B, RIMS3, VMAC,
EIF3J, CFAP300, TINF2, MCOLN2, IPPK, CBX6, GPR148, HSPB6, DOP1A, ZNF391, ANKRD13B, RTF1, SP100, HBEGF, ZCCHC9, SACM1L, RALB, CERK, TNFAIP2, SPON2, NASP, TRAPPC2, HLA-DRB5, AURKAIP1, KRR1,
ZNF496, MAP6D1, ZNF791, ELP6, ADM2, HADHA, WIZ, MARS1, NUDT19, XAF1, TASL, ZNF571, SORL1, AHRR, SMURF2, TSPAN5, CARINH, PEX11A, SPCS1, FST, PRKCZ, STX6, VCPKMT, GPER1, DENND1A,
BET1, KLK6, ZNF512B, RAI1, NAA80, NELFCD, KATNAL2, PGAM5, ELN, PIMREG, ASPHD2, EFCAB11, RINT1, DOT1L, CD58, ZDHHC17, RYBP, TTBK2, ICAM2, ERLEC1, YES1, ACSL4, USP25, CNKSR2, PPID,
STOML2, ZMYM1, CIZ1, KCNK5, TGIF1, PHYKPL, GABARAPL2, DNASE2, STT3A, FBXO44, GRAMD2B, LIX1, TPGS2, CYP26A1, ATP23, RPL14, SWAP70, ENSA, ANAPC1, EIF2B3, LRP1, DMAP1, TNFSF15, TRAPPC4, SPG11,
CTCF, SLC19A1, STK3, SSTR3, ZBTB22, DNM3, MGAM, PHB2, POLR2B, WDR5, INKA2, ASIC5, MRPS25, SLC30A7, ELOVL2, RNF112, HEXIM1, ARHGAP18, IGLL1, GTPBP3, PET117, DUSP14, CFAP54, B3GNT7, FIP1L1,
PI4KA, PRSS16, RUVBL2, CMA1, ARHGAP23, SRMS, CENPP, MFGE8, ATXN7L1, CPAMD8, CRY2, RASSF4, COX7C, CNNM2, DCP1B, FA2H, PRPF40A, LARP4B, SLC29A1, OST4, TTC9, BRI3BP, NDRG4, EDEM3, MOB3A,
DOCK11, CMTR2, URGCP-MRPS24, VPS26C, OSBP2, WNT5B, DPM2, ASNSD1, FBXO42, CENATAC, BTLA, NUP188, TRA2B, CCNQ, PEDS1, FCSK, GDPD3, GTPBP8, PRPF40B, WWP1, PPP1R7, SETD5, RBAK, NARS2, HYOU1,
NAA25, ANO8, RBM42, OSBPL10, SOX7, KIAA1143, BLNK, HOXA4, ABHD14B, SPRYD3, C1QTNF3, ZNF335, SLFNL1, SETX, ZNF655, RBCK1, TYROBP, NFYA, GP9, QTRT2, RSRP1, LDAH, MCU, SETD2, SUGT1,
CD5, CALR, CNTROB, FAM107B, ACTR10, RILPL2, NPEPL1, TRIM56, FAM135A, ISLR2, TSPAN2, IGF2R, RPP30, CETP, RBM48, MUC5B, CS, ARK2N, CDKL1, OMA1, CCL20, A2M, SMS, MEGF11, FAM219B,
DAZAP1, RPS11, NFKBID, KIFC1, NDUFB1, PCED1B, RPS20, GPR153, ID4, CUL3, PDCD1, SEPTIN2, MTM1, GLI1, WBP4, ZBTB10, ALOX5, VPREB1, FHIP2A, DAGLA, ACACB, TNRC6B, CYFIP2, VHL, NACA,
MKNK1, TUBA1C, IDE, GTF2H4, HINT1, SPIN3, CEACAM3, OPALIN, KRT8, ESRP2, SCAF8, CHST6, SRM, TMEM50A, MIIP, RAB2A, ITPRIP, RALY, ATP6V0C, SLAIN1, CDH5, TMEM237, CSTF1, PABIR2, MCM5,
ISM2, SUB1, TGS1, CNPY2, MPP3, GNPNAT1, RPS17, FUOM, TRIM55, ODF2L, CCT3, NDUFA12, THSD8, SLC35D3, CLCN4, IRF5, C1QTNF5, LAMTOR2, ZSCAN22, TOX, UBTD2, RANGAP1, EID1, DHTKD1, UBE2V1,
TMEM178B, GAS2L1, MFAP1, ZNF266, ZNRD2, CCDC86, IL32, KCTD12, GSE1, CEP55, RSPH14, IFNG, BTBD18, SLC16A11, LRRFIP2, FAM117A, RBFA, SYNPO, CHD1L, KLHL21, AP5S1, SFTPA2, DTX3, P2RY6, NDUFB11,
LLGL1, EMX1, YEATS2, IL2RA, NDUFA1, DNAJC25, GTF2H5, RPS23, FRAT2, RICTOR, CISD2, PPP1R37, TRDJ1, AHI1, IDS, FIG4, SAMD11, ABRACL, CRYZ, AMH, TM9SF2, LUZP1, TREML2, RAG1, TCAP,
GPR146, TNRC6C, SLC25A30, NDEL1, CORIN, RIOK1, TMEM230, GANC, ZNF212, GATAD2B, CNOT6L, IPMK, NOLC1, CLIP2, MX1, PCDHGB4, PSMD12, NOSIP, SHISA9, SLC51A, PPP1R14A, POC1B-GALNT4, KCTD17, STX3, TRIB3,
POMP, GABARAPL1, FZD2, ANKRD36, CCHCR1, DELE1, DOCK6, C5orf22, ZNF302, BRWD3, RBX1, PLEKHG6, SLC37A2, DCUN1D2, AJM1, PDHB, AP1G2, VPS28, DDAH2, SPIB, SCMH1, SZRD1, YWHAE, ZFAND2B, SMAD4,
SLC52A2, KCNK4, SNAI3, PTPN23, H1-1, TOM1L2, ZNF324, IGLJ5, KIFBP, DNMBP, IGHV3-23, DNAJC27, C20orf144, SLC35C1, GBP6, UACA, POMC, SENP3, HDAC3, ANKS6, CFAP144, RREB1, GLCCI1, TBC1D2, HEY2,
ALOX5AP, ZNF12, SLCO4C1, AKT1, STX2, IFT81, TUBB4A, SLC38A6, SERINC5, ZNF441, STAT1, PI4KB, KASH5, ZNF440, NOC2L, GMFB, SLC45A3, TRGV3, ADAT2, PKNOX1, TRIM23, ALDH3B2, SLC2A8, UBE2L5, EPB41L1,
ZBTB18, VANGL1, SYP, PARD6A, TMOD2, C17orf107, TM7SF2, CACYBP, IL2RB, RABEPK, TSPAN15, CD79B, BRIP1, SYMPK, MLH1, SLC35D1, RAB10, CDCA8, SNRPD1, AUP1, MTMR14, NFAM1, NENF, PRNT, THEM4,
MAEA, HOXD11, ZNF182, REXO4, DIAPH1, CIAO1, ATRN, CINP, R3HDM2, RHOC, TULP3, ZNF611, GIPR, MRPS26, CPSF2, GPHN, ABTB1, TMEM258, NIBAN2, TMED4, YJU2B, HSD17B2, GPR63, CTSD, CTBP2,
POFUT1, WDR20, ZRANB2, LDHC, NCSTN, ARMC7, SLC7A6OS, COX10, RRBP1, MATR3, MAB21L1, HOPX, RDH10, TIGD5, PYY, CRAMP1, PTPN22, ZNF425, LIPC, RGS2, FOXD2, CCDC177, NCF4, RNF185, PILRB,
RLF, UNC45B, ZNF786, PPHLN1, PDS5A, HYI, S100PBP, BBS10, GTPBP1, PIK3CG, VCAM1, FOXP4, CROCC, SRCAP, SLC7A6, NKG7, HTR3A, HNRNPL, GTF2F1, ZFP91, POLG, PKM, PRKACA, FBLIM1, STK10,
RAB12, SYT17, SLTM, MRPL32, MRPL27, BTF3L4, ERCC3, SRRM3, KAZN, KCNJ12, CLCN3, HERC1, XDH, SPATC1L, ADGRV1, OTUB1, RHOBTB3, LCA5L, DENND2A, S100A14, ZBTB49, LSM5, MICALL1, CEP192, KRABD2,
LRCH3, TPRG1L, BIN2, ANKRD36B, TEX10, GPBAR1, HOMER1, SRSF10, LINC03040, COQ10B, IGHV3-53, GCLM, COL4A3, SNX5, A3GALT2, CCDC137, NCAPD2, TRIM13, ZMPSTE24, MUC19, NEDD4, RFESD, CRY1, TSPO, PCCB,
ZNF516, PXMP2, RNF126, MTTP, SUSD4, TRIM37, CLEC10A, ZNF652, TAOK2, TMEM205, IDH3G, S100A7A, MBP, SPACDR, SHOC1, ZNF333, XYLT1, ZNF780A, ZNF761, SASS6, CHI3L2, KCNQ1, FNDC11, CNTNAP1, TXNDC15,
NCR3, SLC35A4, SLC30A9, IRX5, RLIM, NMU, ZFP69B, CASP10, AP1B1, HLCS, PECR, ENKD1, CHCHD1, NUDT8, RSF1, SETDB1, AZIN2, CENPO, EPHB6, RXFP1, PRKX, RAB3IL1, LCN8, PRKRA, BZW2,
ZNF213, LGALS9C, ZMYM6, FAM135B, AKR1A1, IGKV4-1, NIT1, SAMD14, IARS2, CUL2, DELEC1, MYO9A, ADCY6, FAHD2B, CRTC1, TMEM120B, GCDH, ARHGAP1, NRAS, MAML2, RNF13, DOCK8, DPCD, RMI1, ATXN1,
RBM38, OR2V2, H2AC6, RABGAP1, NKAIN2, RC3H1, LONRF1, ATG16L1, EBF1, MAP2K7, ZNF165, NUSAP1, GLRX5, ANKRD12, CNTN2, LKAAEAR1, TRGV1, RPL37A, MCM4, MKLN1, SIRPB2, WDR55, RABGAP1L, ERICH3, RAF1,
LMAN2L, ASIP, BIRC7, FCRL6, PMPCB, AHCYL2, SWI5, MYL12A, VCL, OTULIN, CXorf58, RFX2, ALPK1, POLR2A, RPL7A, STX11, SLBP, TRBJ2-4, HOXA10, TBCB, SLC46A3, SNX16, IGFN1, CCDC175, ZNF776,
REST, C2, ARC, MINPP1, IKZF5, AFF4, SPECC1L, SETMAR, SACK1D, ENC1, MAP4K4, METTL25B, FAIM, SLC22A16, ALG10, DCAF13, SLC66A1, TMEM266, FAM193A, FBRS, ARID4A, EDNRA, KLHL18, MSANTD3, HEATR1,
PPIP5K2, SCX, RBM10, REXO2, ZSCAN30, RACK1, ATP11A, ZNF554, ENAH, DNAJC21, ITSN2, ANP32A, TMEM222, PLA2G4D, IRAK1, ZNF598, DAPK1, HRC, AIRIM, LAG3, SPAG9, TPM4, PITPNC1, PDCD2L, YRDC,
THYN1, CEBPE, ABCC2, UBAP2L, IGKV1D-39, PIGF, SUN2, CD79A, COL11A2, TSR1, ITGAX, KLF5, PKIG, HEXA, TNFSF13B, GSS, MTRF1, SLC38A12, RNASE6, SP4, RALGAPA2, ABHD8, MDN1, HDAC4, SLC12A1,
MTIF3, HDAC2, STK25, ENTPD2, SP140, RRP15, ZNF221, ARHGAP22, CALCOCO1, H2AC20, RFXAP, TBC1D13, UGT2B17, ATP2C1, ZNF709, APPL1, NSUN3, MED1, MRGBP, ATG16L2, IDH3A, USP28, PEX5L, HS6ST1, ZNF669,
C4orf33, INTS15, CD320, DVL3, ATG4D, DGKQ, ZMYND10, TACR1, AIP, CDC50B, PAQR3, TMEM214, LRRC32, MYADM, C5orf52, ASAP3, ADSS1, RBL1, DHX33, OCC1, RAD51AP1, VPS8, NAPG, MORN4, PPIF,
PPFIA1, XKR6, FUNDC2, CSH2, UNC45A, TPMT, COMMD2, TBX21, IL1RAP, ERBIN, CFAP251, PKN2, PDSS2, CRLF3, ZNF563, EBPL, RPL3L, SECTM1, LAT2, RGS5, CCDC187, NEURL2, ATP5MF-PTCD1, TRIM25, TECR,
EGFR, GTF2F2, KCNH3, C2orf68, SEPTIN6, UTRN, TAOK3, UBR4, FABP3, LRRC8B, SLAMF7, CTU2, ZNF175, MRPL3, AICDA, RIPK4, RNPS1, CMTR1, SLC20A2, PTPN1, STAP2, GSTZ1, SSBP3, ZCCHC12, KLK15,
RBM27, ENY2, RAD9B, ZNF30, HCFC1R1, IFI30, TNK1, MKRN2, TAF5, PDK1, SRSF9, RWDD1, NAT16, ZNF860, BHLHE23, ARHGEF16, ECD, HCST, DDR2, BCL7B, ZFYVE26, HSCB, NRN1, ASTE1, BRI3,
MVD, TMEM259, NIPSNAP2, FNTB, HOXC13, AP2A1, CBL, AARS2, CIT, EXOC2, PHF19, TMEM169, HSPB1, GCLC, LIM2, PRKRIP1, DTHD1, ZNF234, WDR41, MAPK6, ATF7IP2, PIAS4, ADO, DDX3Y, FGF7,
APP, CERS4, RPL38, SGPL1, CAMKK2, PRADC1, CDH24, NOXO1, UTP23, NABP2, SLC30A4, RALGAPB, MTG1, SFMBT1, TOR1AIP1, POMT2, KCNMB2, MOCOS, BNIP5, ZNF527, ITGAM, IGFBP3, SERINC1, ZC3H7A, GPN2,
BDNF, NPTX1, RHBDL3, ADAMTS13, TXNDC16, UBC, LRRC74B, MST1R, EFHD1, GSTK1, PELI1, EPCAM, BAX, B4GALT3, SKI, ANAPC15, RABEP1, CLEC12A, KIF13B, RTL10, EFR3B, NOP2, SOS1, SAMD4B, GLS,
TMEM42, ZBTB6, SCOC, FAAH2, KLF7, LCN10, BTN3A2, TNFRSF6B, EP300, ZNF764, BOLA1, PCOLCE, SIN3B, RGCC, SYNCRIP, GLS2, TIA1, SEMA4D, DRC3, SNX11, ZNF184, PAXBP1, MTSS2, ZSWIM3, KANK3,
ARPP21, KIAA1328, DNMT1, RPL5, CIB3, SKIC3, EML2, CDC26, ZPR1, NAPEPLD, UPB1, TUBGCP3, CIAPIN1, SQOR, OSGIN2, ZFAND6, SAMD8, KIAA0513, HNRNPUL2, LRIG3, SARNP, RPIA, GPR151, KIF18A, EFNB1,
STRN, CNR1, RNF208, MAP7D3, SULF2, ARID2, LOXL2, GCHFR, LCP2, TMEM86A, ARHGAP20, JAZF1, CDC34, TSR2, C11orf98, RAPGEF5, SLC3A2, RPS6KA4, TIMM8A, BDKRB2, TCTA, ZMAT3, ASCC1, GIMD1, CCDC125,
ARFIP1, ST20, DHX58, DIPK2A, MTR, SIDT2, EIF4G3, TRBV5-5, TMEM115, EI24, SYNRG, CALM3, CCDC126, OVCA2, CRELD2, TPGS1, TRMU, ALDH1A2, SMPDL3A, CTNNBL1, GDI2, TAF1C, H2AC25, NHEJ1, PPM1K,
PARP4, MYNN, IGLV3-9, METTL16, SEL1L, FMO4, TMCO4, PSMD6, FMNL1, CSNK2B, IGHMBP2, BATF, ZHX1, SUMF2, ST6GALNAC2, MTMR3, RGMB, NIPSNAP1, MAP3K14, E2F7, WDR17, PSMD7, ENO4, AMIGO3, CDC16,
PDK2, CNPPD1, HLA-DMA, RPS13, DOK3, CHD2, USP24, GBF1, RAC3, ZFAND1, INTS12, TAGLN2, VTI1A, MTF2, FAM162A, LRRC40, BIVM-ERCC5, FCRLB, MIS12, RAD50, KIAA1217, SLC25A10, LCORL, GUCY2D, KHK,
SWT1, ANXA6, POLR2J3, UFD1, LYPD5, TERF2, RCOR1, EHHADH, CGB1, ADIRF, NTAN1, RXFP4, CDC42SE1, ZNF14, PUF60, AK7, CAND1, MIB1, LBH, KLHDC1, RFFL, GRK5, PIGS, AIDA, MED14,
ZBED6, AK2, ABCC5, MON1A, SMG1, CALM1, POLR1H, ZNF821, COX19, PRSS2, GTF2H1, SUN1, ALG3, FBXO10, ANXA11, MLLT6, BLOC1S2, PEX16, TIMM44, OR7C1, CCL28, PDE6D, NEIL3, SLC35F2, MED24,
G6PD, EXOC3L4, CORO1B, C11orf71, HRAS, NOC3L, SEMA4A, METTL14, NOB1, CBY1, RUBCN, PIERCE2, ABHD17B, PCMTD2, RTL6, HHATL, PHPT1, RBM5, TTC4, PPP4R3B, PYGB, OGG1, SLC35A5, TCTN1, TMED2,
ZNF513, SNX9, COL1A1, UBE2C, EID2B, TRAV14DV4, TRIM11, TRIM61, FOXM1, TSPAN3, TFAP2A, STYX, ABHD18, NDUFC1, NTRK1, MAGEB4, THOC5, ALDH1L2, ATAD1, SLAMF1, H1-10, TSLIG3C, ST7L, IL6ST, CES5A,
YWHAB, ALKBH4, STAG1, ATP6V0A2, SLC9A8, UBA7, SMYD5, ZBTB7C, APOBEC3H, PLEKHM2, LSG1, CCDC40, JAKMIP1, INTS10, PGLYRP2, GPAA1, GCN1, PPCDC, KIF22, SLC35G1, MS4A10, NDUFA9, DRC1, TIGD4, ZNF250,
LRP2BP, DDX27, SMC2, CAPN10, ADORA1, ATG4A, C9orf78, TLNRD1, ZNF274, DNAAF6, CPEB1, TMSB4X, KCNH2, HMGA1, TAPBPL, CNOT8, PRR5, MCUB, FBXO5, MIF4GD, PKD2L2, CRMP1, NBPF3, CAPN12, WDR76,
VMA12, TYW1, DPP4, ADARB1, CYP7B1, ZNF589, ATP6V1E1, TRUB1, IGLV3-1, TEX22, SASH1, RASA1, RNF44, CYTIP, RPUSD1, PLA1A, ATN1, PITX1, BZW1, RNF139, BRICD5, CAMTA2, CELF6, MME, PSD3,
NEURL1B, EEF1AKMT1, PRMT2, EBNA1BP2, DLG2, USP54, AIM2, NCOA2, ARL6, CTDSPL, CRACDL, ZNF281, WNT10B, NRF1, CYP2W1, RTL8A, NHERF4, STARD4, ETV7, PLCG2, NDUFS7, SDR42E1, ANKS1A, MCEE, KLHL42,
RHOV, RPL23, CFAP141, DYNC2LI1, PCGF6, SPATA2L, ZFP2, B2M, PIK3AP1, CD9, KEAP1, GRK3, KCTD13, ATP5PB, ABCB4, IL11, TBK1, TBC1D5, RC3H2, SIN3A, PROSER1, DTYMK, SCAI, PSPH, RALGDS,
GPR174, GGACT, VPS53, EPHA4, SLC26A4, EREG, ZNF671, RBM4, C14orf119, CWF19L1, SPTY2D1, MIER3, RGS9, OXLD1, RECQL4, MAML1, DRG2, ECE2, CERS5, TSPYL4, ZNF699, PORCN, MAN2B2, ZAN, FOXJ3,
DFFA, SELL, LILRA4, SLC8B1, SYCE1L, ITGB8, MYO18B, RNF144A, PNPLA4, PICK1, STARD3, ASIC4, POLR3B, G3BP2, SKP2, NR1H3, TAF15, INPP5J, FEZ2, CHCHD10, SDHD, PSMD3, PHTF1, WDR12, MRS2
